Organism: Homo sapiens
Source: Harmonizome dataset DepMap CRISPR Gene Dependency
Set type: cell line
Association: gene-cell line associations by sensitivity of cell line to gene knockdown
Measurement: relative cell proliferation

Genes (496):
TMEM74 TYRP1 KCNQ3 IFNA14 CERS4 DHRS7C ADCY8 FREM1 BRME1 CNGB1 KCNV1 TTC39B PKHD1 NFIX OIT3 ZMAT3 IFNA4 OLFM2 DNASE2 ZDHHC21 ZNF552 FGR FOXF1 IFNA8 FAM135B
ELAVL3 ODAD3 PAK5 AMIGO1 ZNFX1 TOP1MT ASB18 PRSS54 GSDMC DEFB114 CYP4F3 BSDC1 BRWD3 FERD3L SYCE2 FAM149B1 ANO8 MFSD6L SECISBP2 KIAA1958 HS2ST1 SLC12A2 TAAR8 AGXT2 RTP5
SLC35G5 XCL2 DTNB NCALD ICAM1 INPP5A ZNF653 ALDH16A1 PSME3IP1 GREB1 INPP5K ZNF627 DAND5 UTS2R VEGFD PGAM2 PLPPR1 PRR32 TMEM247 QTMAN IFNA21 UBE2E1 OR7G1 STX8 ASB7
BCL2L2 TMEM161A SLC22A6 SIGLEC5 ZBTB20 C15orf40 STEAP1 IL17F OR1L1 ZNF551 GABRG2 ZNF563 ANKRD18A ANP32A MYL9 CEP164 BTC DEF8 GPM6A CYP2J2 CATSPERT TRIM16 RGS14 QRICH2 ANKAR
ERICH5 PIK3IP1 C19orf44 SLC25A20 SLC9A3 BARX2 GPR161 CES1 TMEM169 RBPJ GALNT13 SIGLEC9 WNT10A NMNAT2 MICU2 BLTP3A CDH26 HSD17B2 LCN2 RAB26 ZNF490 CD84 MYH2 C5orf46 EVI5
ECT2L TTC9 SP100 FMO2 SLC30A8 ITM2A PLVAP ATP1B1 IQCE LRRC4B PLSCR2 MYH1 PLAC8 ACP5 LBX1 ADGRG6 H2BW1 ZNF674 CLCN4 KYAT3 RETN ZC3HAV1L OSR1 USP26 ZHX1
TNR FAM163A TSSK3 FGF3 SHFL RCVRN SPATS1 KRTAP10-3 ABL1 IRF2 AKAP11 TSGA13 IL32 PLA2G7 PER3 FAM167B MXRA5 ZNF444 MSN CCL22 PLEKHS1 STX10 SERGEF NTMT1 EPYC
CETP GDAP2 TBC1D13 BEST2 MPO SPA17 ADGRL1 CYP11B2 XG MAPK15 SLITRK3 PML ZNF506 SNTB1 GPR37L1 IFNLR1 DRC4 FBXO42 COL4A4 TCF21 CD209 SPAG17 GALNT16 CARHSP1 KHDC3L
ZNF441 ASCC1 MUC16 CX3CL1 ZNF195 CYP4F2 FBXO31 SCRN2 DEDD FIZ1 SLC9A4 SEC23A NOMO1 LTA4H OR5B12 DEFB112 PIP5K1B CACNA1A BAIAP2 SAP30L KLF17 FASLG ADGRG5 RHPN1 TRIO
OR10H5 TEDDM1 ANKRD54 RTL8A SPATA18 TINAGL1 RPS6KA3 HORMAD2 PDK1 NCKIPSD SCYL2 OR4C11 PTK2B ZNF18 ICAM2 STAT4 FMNL2 GRIK2 TMEM204 CCN3 FBXO43 SRL CCDC181 GSDMA IFNA1
KCNJ8 C1QTNF6 CALR3 ALDH1B1 MCF2 NRBP2 IMPDH1 ARVCF TENT5D AGRP ZNF169 PIP5KL1 ZFP92 JMJD4 CMYA5 ZNF709 ING1 DHX29 C19orf25 CD300LG PLXNB2 PATZ1 MYO1H TFAP2D ZBTB5
PER1 RGN IQCN OR2L13 ZNF582 OR5AS1 GFY CRISP2 PHF13 CGA ADAM8 HHAT SMIM1 MC1R PTPRN2 CRISP1 OR10Q1 DYNLL2 SLCO1B3 LPAR1 ZNF559 PCYOX1 BSND MAST1 CCDC166
SERINC2 CLPTM1 IRS1 PDZRN3 DLX2 HTR4 CCDC81 FKBP1B REEP2 STX7 MAVS SPG11 CAMSAP3 OR10H2 LY6E SMOX ZDHHC16 ST3GAL1 ZFYVE1 ACKR5 SIL1 IP6K1 LPAR4 SPATA7 SHOC1
BORCS6 RXRB CLEC3B MAJIN FOXO3B GM2A OR2A12 C1orf216 GPC2 CFAP52 USP44 GJA8 TFF3 DCAF4L1 CCER1 GJA3 PRPH TIGD5 GAS7 FUT2 FAM110B KCNS1 CLDN8 C1QTNF4 HSD17B6
ZNF77 H2BC1 WNT6 ZNF438 OR2Y1 RAX OC90 POLN KRTCAP3 OR7G3 C1QTNF3 AGO1 HTRA3 DUSP21 PLA2G1B DUSP18 ZNF32 AARD HIPK3 RNF213 LTBP3 FBP1 UCP3 ZNF547 VWA5A
CNTN3 FAM170A ZNF124 FAM124B CLCN3 ZSCAN22 TAAR1 TIE1 CDH22 VENTX IFNA16 EAF2 RTP2 PRPSAP2 SSC4D SLC25A24 FADS1 ZSWIM2 ZNF530 MFN1 CLEC11A BST1 ARL2BP CIDEC NEURL1
TRIML1 ARHGAP5 PAQR4 DDX39A CABS1 AKR1A1 SYT14 TLR5 DENND11 CNIH1 OR7A5 CPNE2 PCDHA1 CTXN2 TMEM171 PNPLA5 LRRC8B CXCR1 SLURP1 OR4X1 OR5A1 TIPARP ZNF587B RAB1A HPF1
OR1L8 COL1A2 RAB18 ABCA10 ANAPC16 SMAP2 AHDC1 ASNS RASL10A ZNF69 DAG1 EIF2AK4 HDAC9 ARRB1 STT3A RAPSN VSIG10 OR10H1 H3-4 KBTBD11 TMEM119 C19orf18 IGFBP5 CISH SH3BGR
ARHGEF35 TMEM38A ABTB2 POMT1 ZDHHC6 OR13C3 TCF15 SNCAIP APOB TMEM52 NHLRC1 ACSBG1 PTN VAMP8 DLG5 ZSWIM4 CHRNG ENTPD3 MMP2 NPEPL1 SURF4 PDK2 KCNA10 ATP7B ZNF280A
IFIT2 UGT1A8 APIP CERS2 RAB11FIP2 MROH1 ACBD4 TRPV4 RXFP3 IFITM1 SLC25A42 CSRP3 MT1F VPS4A DRC7 EEF1D CCNB1IP1 ARMH3 MCFD2 OR2A25 PCP2

Gene list: MG63
Link: https://depmap.org/portal/cell_line/ACH-000359
